GO term: cholesterol 7-desaturase [NAD(P)H] activity
Species: Danio rerio
Database: Gene Ontology annotations
Description: Catalysis of the reaction: cholesterol + H+ + NAD(P)H + O2 = 7-dehydrocholesterol + 2 H2O + NAD(P)+.
Identifier: GO:0170056
Synonyms: C-7 cholesterol dehydrogenase; cholesterol 7,8-dehydrogenase
Parent terms: is a sterol desaturase activity
Aspect: molecular function
Evidence codes: IEA electronic annotation

Genes annotated directly (1):
- zgc:92275 (zgc:92275): enables, IEA
